FOXG1 (forkhead box G1)
Homo sapiens, ChEA3 tissue library, adipose

Content: genes co-expressed with the factor in samples of this tissue

Co-expressed genes (300):
PHOX2B, KLK3, RP11-147B8.4, PRR21, IFNL3, LRFN2, ZIC3, LRTM2, DNAJB8, NUTM1, C19orf84, HTR1A, KLK6, VAX1, LL0XNC01-16G2.1, ALG3P1, GOLGA6D, HM190170.1, AC023491.2, RP11-798K23.3, IGFL1, C3P1, KRTAP10-9, CYP2A7P1, AC018865.5,
POM121L3P, CYP2A13, CYP2F1, OR7E129P, CABP2, LHFPL4, AMHR2, RP11-24M17.5, RP11-404K5.2, RP11-216N14.5, NAT16, C16orf96, CFAP99, AC069513.1, HSPB9, RUFY4, TAS1R2, KRT16P3, DMBX1, SPATA31B1P, TTBK1, OR7E145P, RSPH6A, MFRP, ESPNP,
RP11-1379J22.7, OR2AT2P, NCAN, RP11-1023L17.2, U82671.8, SPATA31D3, GFY, SPATA31E2P, TLX1, SDR42E2, HRH3, SLC6A10P, RP11-989E6.11, ABCD1P2, ACTL11P, SPANXN2, TNFRSF13B, CT476828.20, NXPH1, KLK2, GARIN6, ZDHHC22, SPATA31E1, U82695.5, MPIG6B,
PNCK, PPP2R2C, GRIN1, TBC1D3P2, LCN9, AC105339.1, IGFN1, GPR55, OTOG, CUX2, EIF4E1B, RSPH10B2, C13orf42, B3GALT5, GJB4, MYADML, USP17L13, CT476828.21, CT476828.5, MUCL3, HTR3C, KRT9, SACK1C, EMX1, AC009299.4,
KRTAP10-10, ATP1A3, RP11-823P9.3, KRTAP10-11, TMEM91, RTP5, CPNE6, GRM4, RASGEF1A, GABRQ, FGD5P1, CCDC33, CDK5R2, TTC9B, GOLGA6L22, OR10H5, MAGEC3, MUC6, DUOXA1, DISP3, BCAN, OPTC, RTL4, ASIC4, HAP1,
REXO1L6P, TBC1D21, CYP8B1, USP17L11, NEUROG1, TLCD3B, LMX1B, KLK4, ZFHX2, CDHR2, OR1M1, PLEKHD1, REXO1L1P, SSX13P, SLC5A5, RP11-814E24.1, SLC12A3, ERICH3, CACNA1F, SSX4, SSX4B, MAGEA4, KCNC1, RP11-382D8.5, RP11-305F5.2,
RP11-424E7.3, KRTAP10-2, FOXP3, CALB1, CATSPERG, GPR179, ITIH6, RP11-98J23.1, RP11-104H15.12, RP1L1, PRR36, DNM1P34, SLC22A8, SCGB3A2, TUBB4A, PNMA5, PROM2, DPYSL5, RP11-240B13.2, AL356289.1, GOLGA6L1, OR7E121P, ONECUT3, LDHBP1, MUC4,
MUC17, C20orf144, RP11-483E23.2, LPO, UPK2, KRT3, MUC12, CAPN12, CIMIP5, USP17L23, PRR30, OR14J1, PLK5, STRC, OR7E59P, NALF2, RHBG, GABRP, DNM1P31, NIBAN3, KCND1, RCVRN, SDK2, KCNJ9, HTR1E,
AC008132.13, PRR19, MUC3A, OR7G2, SPDYE14, TSPAN10, MDS2, PRR20C, HMGB1P39, KLK15, DNAH2, ABHD12B, KLF2P4, DDX11L16, NRG3, COX6B2, GPR26, AQP6, PALM3, CICP11, MTCO3P43, AP005901.1, APOC2, CARMIL3, DDX11L1,
RD3, RIMS2, ST8SIA2, GOLGA8UP, MTCO1P25, MYO1A, ASB10, RP11-605F14.2, MAST1, GOLGA6L7, CACNG8, MROH3P, TBX6, SVOP, MUC2, PGLYRP2, KRT17P4, TULP1, LILRP1, TMEM179, ABC13-47488600E17.1, RP11-390M11.1, FAM169BP, MYT1L, RP11-439M15.1,
ERVW-2, USP17L6P, BPIFB3, PADI6, OPRD1, ST8SIA5, HOXB13, SCN2B, TREML2, HHLA1, SLC26A8, RP11-432M8.5, KIR3DL2, LPA, SFTPB, MROH7, KCNA7, KIR3DL3, DBF4B, KASH5, SPANXN1, KLHL35, GOLGA6L2, LYPD5, FOXO6,
DUX4L19, SPACA6, FGF22, PRSS33, MTCO3P4, RP11-797H7.1, ANKRD60, MUC5AC, PLA2G2F, KLHL40, GOLGA8EP, KCNK10, ZNF556, LRTOMT, HRG, IGDCC3, MAP3K15, RP3-407E4.3, CRX, TMEM95, IZUMO2, NOS1, PRSS27, SLC6A7, AC006427.2
